# short frontal bone

Organism: Mus musculus
Source: Mouse Genome Informatics, Mammalian Phenotype annotations of single-gene genotypes

reduced length of the bone forming the forehead and roof of the eye orbit

Genes whose perturbation gives this phenotype (14):
- Alkbh1 (alkB homolog 1, histone H2A dioxygenase): Alkbh1<tm1Klng>/Alkbh1<tm1Klng> PMID:21072209
- Ankrd11 (ankyrin repeat domain 11): Ankrd11<Yod>/Ankrd11<+> PMID:17986521
- B3glct (beta-3-glucosyltransferase): B3glct<tm1b(KOMP)Wtsi>/B3glct<tm1b(KOMP)Wtsi> PMID:31600785; B3glct<tm1.2Nari>/B3glct<tm1.2Nari> PMID:31600785
- Bmp4 (bone morphogenetic protein 4): Bmp4<tm1Blh>/Bmp4<+> PMID:9268572
- Crkl (Crk like proto-oncogene, adaptor protein): Crkl<tm1Imo>/Crkl<tm1Imo> PMID:11242111
- Fgfr3 (fibroblast growth factor receptor 3): Fgfr3<tm2Wei>/Fgfr3<+> PMID:10200283
- Gt(ROSA)26Sor (gene trap ROSA 26, Philippe Soriano): Gt(ROSA)26Sor<tm1(Gphb5)Lmac>/Gt(ROSA)26Sor<+> PMID:15699348
- Gy (gyro deletion region): Gy/Y PMID:1962291
- Lztr1 (leucine-zipper-like transcriptional regulator, 1): Lztr1<em2Tumg>/Lztr1<+> PMID:39352760
- Phex (phosphate regulating endopeptidase homolog, X-linked): Phex<Hyp>/Y PMID:1962291; Phex<Hyp>/Phex<Hyp> PMID:1962291
- pn (pugnose): pn/pn
- Rps6ka3 (ribosomal protein S6 kinase A3): Rps6ka3<tm1.1Kry>/Y PMID:24416220
- Slc10a7 (solute carrier family 10 (sodium/bile acid cotransporter family), member 7): Slc10a7<tm1a(EUCOMM)Hmgu>/Slc10a7<tm1a(EUCOMM)Hmgu> PMID:30082715
- Tmco1 (transmembrane and coiled-coil domains 1): Tmco1<em1Smoc>/Tmco1<em1Smoc> PMID:27212239

Identifier: MP:0004380
Synonyms: decreased frontal bone length; reduced frontal bone length
Parent terms: is a small frontal bone; is a short facial bone
